Organism: Mus musculus
Source: MSigDB 2026.2.Mm, Mammalian Phenotype Ontology

Members (90):
- Cox7a2l (cytochrome c oxidase subunit 7A2 like)
- Smtnl1 (smoothelin-like 1)
- Lcorl (ligand dependent nuclear receptor corepressor-like)
- Pnpla8 (patatin-like phospholipase domain containing 8)
- Bex1 (brain expressed X-linked 1)
- Npl (N-acetylneuraminate pyruvate lyase)
- Mrln (myoregulin)
- Il6 (interleukin 6)
- Hadha (hydroxyacyl-CoA dehydrogenase trifunctional multienzyme complex subunit alpha)
- Gnao1 (guanine nucleotide binding protein, alpha O)
- Mlxip (MLX interacting protein)
- Il10 (interleukin 10)
- Actn3 (actinin alpha 3)
- Chst14 (carbohydrate sulfotransferase 14)
- Mss51 (MSS51 mitochondrial translational activator)
- Jsrp1 (junctional sarcoplasmic reticulum protein 1)
- Fhl1 (four and a half LIM domains 1)
- Slc6a8 (solute carrier family 6 (neurotransmitter transporter, creatine), member 8)
- Cap2 (cyclase associated actin cytoskeleton regulatory protein 2)
- Nebl (nebulette)
- Orm1 (orosomucoid 1)
- Vgll2 (vestigial like family member 2)
- Slc25a25 (solute carrier family 25 (mitochondrial carrier, phosphate carrier), member 25)
- Cdk5rap1 (CDK5 regulatory subunit associated protein 1)
- Calm1 (calmodulin 1)
- Neu2 (neuraminidase 2)
- Ache (acetylcholinesterase)
- Dhtkd1 (dehydrogenase E1 and transketolase domain containing 1)
- Dmd (dystrophin, muscular dystrophy)
- Col13a1 (collagen, type XIII, alpha 1)
- Eef1d (eukaryotic translation elongation factor 1 delta)
- Lmna (lamin A)
- Slc18a3 (solute carrier family 18 (vesicular monoamine), member 3)
- Adrb2 (adrenergic receptor, beta 2)
- Dcaf6 (DDB1 and CUL4 associated factor 6)
- Sprtn (SprT-like N-terminal domain)
- Adck2 (aarF domain containing kinase 2)
- Chchd10 (coiled-coil-helix-coiled-coil-helix domain containing 10)
- Des (desmin)
- D830005E20Rik
- Acss1 (acyl-CoA synthetase short-chain family member 1)
- Sco2 (SCO2 cytochrome c oxidase assembly protein)
- Pus1 (pseudouridine synthase 1)
- Slc6a6 (solute carrier family 6 (neurotransmitter transporter, taurine), member 6)
- Mybpc2 (myosin binding protein C, fast-type)
- Mettl21c (methyltransferase 21C, AARS1 lysine)
- Ark2n (arkadia (RNF111) N-terminal like PKA signaling regulator 2N)
- Pfkm (phosphofructokinase, muscle)
- Ank1 (ankyrin 1, erythroid)
- Ppargc1b (peroxisome proliferative activated receptor, gamma, coactivator 1 beta)
- Ttn (titin)
- Ccr5 (C-C motif chemokine receptor 5)
- Cacna1c (calcium channel, voltage-dependent, L type, alpha 1C subunit)
- Mcu (mitochondrial calcium uniporter)
- Kcnj11 (potassium inwardly rectifying channel, subfamily J, member 11)
- Echs1 (enoyl Coenzyme A hydratase, short chain, 1, mitochondrial)
- Piezo1 (piezo-type mechanosensitive ion channel component 1)
- Cav1 (caveolin 1, caveolae protein)
- Nln (neurolysin (metallopeptidase M3 family))
- Pacsin2 (protein kinase C and casein kinase substrate in neurons 2)
- Selenon (selenoprotein N)
- Prkab2 (protein kinase, AMP-activated, beta 2 non-catalytic subunit)
- Ctcf (CCCTC-binding factor)
- Ostn (osteocrin)
- Coa8 (cytochrome c oxidase assembly factor 8)
- Apln (apelin)
- Bub1b (BUB1B, mitotic checkpoint serine/threonine kinase)
- Agl (amylo-1,6-glucosidase, 4-alpha-glucanotransferase)
- Hba-a1 (hemoglobin alpha, adult chain 1)
- Myoz1 (myozenin 1)
- Coq8a (coenzyme Q8A)
- Ncoa3 (nuclear receptor coactivator 3)
- Aplnr (apelin receptor)
- Sgcd (sarcoglycan, delta (dystrophin-associated glycoprotein))
- Mterf2 (mitochondrial transcription termination factor 2)
- Pygm (muscle glycogen phosphorylase)
- Mtmr14 (myotubularin related protein 14)
- Robo4 (roundabout guidance receptor 4)
- Cav2 (caveolin 2)
- Slc25a4 (solute carrier family 25 (mitochondrial carrier, adenine nucleotide translocator), member 4)
- Cacna1s (calcium channel, voltage-dependent, L type, alpha 1S subunit)
- Slc16a3 (solute carrier family 16 (monocarboxylic acid transporters), member 3)
- Mir92b (microRNA 92b)
- Ppard (peroxisome proliferator activator receptor delta)
- Cd163 (CD163 antigen)
- Orai1 (ORAI calcium release-activated calcium modulator 1)
- Tmem241
- Aldh2 (aldehyde dehydrogenase 2, mitochondrial)
- Gyg1 (glycogenin 1)
- Syne1 (spectrin repeat containing, nuclear envelope 1)

Gene list: MP_ABNORMAL_EXERCISE_ENDURANCE
improved or impaired performance during controlled physical activity
Exact source: MP:0002332
